microRNA set: PDE6A
Species: Homo sapiens
Database: miEAA, miRTarBase mature

microRNAs (33):
- hsa-miR-1224-3p
- hsa-miR-125a-3p
- hsa-miR-1281
- hsa-miR-1304-3p
- hsa-miR-150-5p
- hsa-miR-186-3p
- hsa-miR-203b-3p
- hsa-miR-212-5p
- hsa-miR-214-5p
- hsa-miR-3663-5p
- hsa-miR-378a-5p
- hsa-miR-3934-5p
- hsa-miR-4635
- hsa-miR-4680-5p
- hsa-miR-4695-3p
- hsa-miR-4757-5p
- hsa-miR-4772-3p
- hsa-miR-5587-5p
- hsa-miR-6131
- hsa-miR-640
- hsa-miR-6514-3p
- hsa-miR-6736-3p
- hsa-miR-6744-3p
- hsa-miR-6778-3p
- hsa-miR-6787-3p
- hsa-miR-6790-3p
- hsa-miR-6811-3p
- hsa-miR-6813-3p
- hsa-miR-6821-3p
- hsa-miR-6878-3p
- hsa-miR-6890-3p
- hsa-miR-7158-3p
- hsa-miR-764
